Phenotype: increased histone H3-K9 trimethylation at centromere inner repeat during vegetative growth
Species: Schizosaccharomyces pombe
Database: PomBase single-locus phenotype annotations
Description: A cellular process phenotype observed in the vegetative growth phase of the life cycle in which the trimethylation of lysine at position 9 of histone H3 in centromere inner repeat regions occurs to a greater extent than normal.
Identifier: FYPO:0000881
Synonyms: increased histone H3 K9 trimethylation at centromere inner repeat during vegetative growth; increased histone H3-K9 trimethylation at centromere imr during vegetative growth; increased histone H3K9 trimethylation at centromere inner repeat during vegetative growth; increased histone H3K9me3 at centromere inner repeat during vegetative growth; increased histone lysine H3 K9 trimethylation at centromere inner repeat during vegetative growth
Parent terms: is a abnormal histone H3-K9 trimethylation at centromere inner repeat during vegetative growth; is a increased histone H3-K9 trimethylation at centromere during vegetative growth

Genes whose perturbation gives this phenotype (1):
- lsd1 (histone demethylase SWIRM1): lsd1delta (deletion, Chromatin immunoprecipitation experiment) PMID:17434129
